# 3-galactosyl-N-acetylglucosaminide 4-alpha-L-fucosyltransferase activity

Organism: Bos taurus
Source: Gene Ontology annotations
Aspect: molecular function
Evidence codes: IEA electronic annotation; ISS sequence or structural similarity

Catalysis of the reaction: GDP-L-fucose + beta-D-galactosyl-(1,3)-N-acetyl-D-glucosaminyl-R = GDP + beta-D-galactosyl-(1,3)-[alpha-L-fucosyl-(1,4)]-N-acetyl-D-glucosaminyl-R.

Genes annotated directly (1):
- FUT6 (fucosyltransferase 6): enables, IEA; ISS

Identifier: GO:0017060
Parent terms: is a fucosyltransferase activity
